# CINNARIZINE

Organism: Homo sapiens
Source: DGIdb

Targets (11):
- KCNH2 (potassium voltage-gated channel subfamily H member 2): DTC
- HRH1 (histamine receptor H1): inhibitor; ChEMBL, TEND, TTD, TdgClinicalTrial
- CFL1 (cofilin 1): DTC
- TP53 (tumor protein p53): DTC
- CDK1 (cyclin dependent kinase 1): DTC
- NPSR1 (neuropeptide S receptor 1): DTC
- JUN (Jun proto-oncogene, AP-1 transcription factor subunit): DTC
- CACNA1S (calcium voltage-gated channel subunit alpha1 S): blocker; ChEMBL
- CACNA1F (calcium voltage-gated channel subunit alpha1 F): blocker; ChEMBL
- CACNA1C (calcium voltage-gated channel subunit alpha1 C): blocker; ChEMBL
- CACNA1D (calcium voltage-gated channel subunit alpha1 D): blocker; ChEMBL
